Organism: Rattus norvegicus
Source: Reactome, Enrichment Map gene sets
Note: members projected from human orthologs

Genes (66):
H2bc27, Brip1, Rpa1, Exo1, Bard1, Dna2, Rmi2, Rad9a, Clspn, Rpa2, Ppp4r2, Rfc2, Rnf168, Uimc1, Mdc1, Rad1, Atrip, Brcc3, Rfc4, Mre11, Wrn, Hus1, Rnf8, ENSRNOG00000066901, Sirt6,
Atr, Herc2, Pias4, Babam1, Babam2, Timeless, Ube2i, Abraxas1, Rad9b, Ccna2, Top3a, Atm, Tipin, Rpa3, Rfc5, Hist1h2bo, Ppp4c, Rbbp8, Sumo2, H2bc1, Nsd2, Hist1h2bc, Brca1, Rmi1, Rhno1,
Blm, Topbp1, Rfc3, Rad50, Tp53bp1, Ube2v2, Rad17, Cdk2, H2ax, Chek1, H4c1, Hist1h2bq, Ccna1, H2bc12, Nbn, Kat5

Pathway: Processing of DNA double-strand break ends
Identifier: 10186563
